Organism: Homo sapiens
Source: miEAA, GO Annotations indirect mature

microRNAs (28):
- hsa-miR-1226-5p
- hsa-miR-124-3p
- hsa-miR-148a-5p
- hsa-miR-1914-3p
- hsa-miR-302a-5p
- hsa-miR-3184-5p
- hsa-miR-423-5p
- hsa-miR-4438
- hsa-miR-484
- hsa-miR-5089-5p
- hsa-miR-5194
- hsa-miR-526b-5p
- hsa-miR-5584-3p
- hsa-miR-593-3p
- hsa-miR-615-3p
- hsa-miR-619-5p
- hsa-miR-6504-3p
- hsa-miR-6506-5p
- hsa-miR-6734-5p
- hsa-miR-6738-5p
- hsa-miR-6783-5p
- hsa-miR-6807-5p
- hsa-miR-6818-3p
- hsa-miR-6834-5p
- hsa-miR-6895-3p
- hsa-miR-7151-3p
- hsa-miR-941
- hsa-miR-98-5p

microRNA set: protein-tyrosine sulfotransferase activity (GO:0008476)
